Gene set: polynucleotide adenylyltransferase activity (GO:0004652)
Species: Caenorhabditis elegans
Database: WormEnrichr library GO Molecular Function GeneRIF
Set type: genes linked to the term through PubMed papers that mention both

Genes (9):
gld-1 rnp-8 gld-2 gld-4 cye-1 cdk-2 ccf-1 gld-3 fbf-1
